# microtubule anchoring at microtubule organizing center

Organism: Gallus gallus
Source: Gene Ontology annotations
Aspect: biological process
Evidence codes: IBA biological aspect of ancestor

Any process in which a microtubule is maintained in a specific location in a cell by attachment to a microtubule organizing center.

Genes annotated directly (2):
- BICD1 (BICD cargo adaptor 1): involved in, IBA
- BICD2 (BICD cargo adaptor 2): involved in, IBA

Further genes annotated to more specific terms (4):
PCM1 MAP1S BBS4 NIN

Identifier: GO:0072393
Synonyms: microtubule anchoring at microtubule organising centre; microtubule anchoring at MTOC
Parent terms: is a microtubule anchoring
Child terms with annotated genes: microtubule anchoring at centrosome (4)
